GO term: somatic hypermutation of immunoglobulin genes
Species: Gallus gallus
Database: Gene Ontology annotations
Description: Mutations occurring somatically that result in amino acid changes in the rearranged V regions of immunoglobulins.
Identifier: GO:0016446
Synonyms: somatic hypermutation of antibody genes
Parent terms: is a somatic diversification of immune receptors via somatic mutation; is a somatic diversification of immunoglobulins
Aspect: biological process
Evidence codes: IBA biological aspect of ancestor; IEA electronic annotation; ISS sequence or structural similarity

Genes annotated directly (7):
- PMS2 (PMS1 homolog 2, mismatch repair system component): involved in, IBA
- REV1 (REV1, DNA directed polymerase): involved in, ISS
- POLQ (DNA polymerase theta): involved in, IEA
- HMCES (5-hydroxymethylcytosine binding, ES cell specific): involved in, IBA; IEA
- AICDA (activation induced cytidine deaminase): involved in, IEA
- MCM3AP (minichromosome maintenance complex component 3 associated protein): involved in, IEA
- SAMHD1 (SAM and HD domain containing deoxynucleoside triphosphate triphosphohydrolase 1): involved in, ISS
